Organism: Homo sapiens
Source: Harmonizome dataset Reactome Pathways 2024
Set type: pathway
Association: protein-pathway associations from curated pathways
Measurement: association by literature curation

Genes (94):
EEF1A1, EEF1A2, EEF1B2, EEF1D, EEF1G, EEF2, FAU, RPL10, RPL10A, RPL10L, RPL11, RPL12, RPL13, RPL13A, RPL14, RPL15, RPL17, RPL18, RPL18A, RPL19, RPL21, RPL22, RPL22L1, RPL23, RPL23A,
RPL24, RPL26, RPL26L1, RPL27, RPL27A, RPL28, RPL29, RPL3, RPL30, RPL31, RPL32, RPL34, RPL35, RPL35A, RPL36, RPL36A, RPL36AL, RPL37, RPL37A, RPL38, RPL39, RPL39L, RPL3L, RPL4, RPL41,
RPL5, RPL6, RPL7, RPL7A, RPL8, RPL9, RPLP0, RPLP1, RPLP2, RPS10, RPS11, RPS12, RPS13, RPS14, RPS15, RPS15A, RPS16, RPS17, RPS18, RPS19, RPS2, RPS20, RPS21, RPS23, RPS24,
RPS25, RPS26, RPS27, RPS27A, RPS27L, RPS28, RPS29, RPS3, RPS3A, RPS4X, RPS4Y1, RPS4Y2, RPS5, RPS6, RPS7, RPS8, RPS9, RPSA, UBA52

Gene list: Eukaryotic Translation Elongation
Link: https://reactome.org/PathwayBrowser/#/R-HSA-156842
